# TRIM33

Organism: Homo sapiens
Source: Harmonizome dataset KEA Substrates of Kinases
Set type: kinase
Association: substrate-kinase associations from low-throughput or high-throughput phosphoproteomics data
Measurement: association by data aggregation

tripartite motif containing 33. The protein encoded by this gene is thought to be a transcriptional corepressor. However, molecules that interact with this protein have not yet been identified. The protein is a member of the tripartite motif family. This motif includes three zinc-binding domains, a RING, a B-box type 1 and a B-box type 2, and a coiled-coil region. Three alternatively spliced transcript variants for this gene have been described, however, the full-length nature of one variant has not been determined. [provided by RefSeq, Jul 2008] (NCBI Entrez Gene Database, 51592)

Genes (1):
TRIM24

Link: http://www.ncbi.nlm.nih.gov/gene/51592
